synaptic vesicle transport (GO:0048489)
Danio rerio, FishEnrichr library GO Biological Process GeneRIF Predicted zscore

Set type: genes predicted for the term from their co-expression with genes already linked to it

Genes (74):
abcc5 apc appa appb arhgap1 arnt2 asic1a atp6v0cb atp6v1aa atp6v1b2b atp6v1h c1qtnf4 cacna1aa cacna1ab cacna1da cacng2a camk1da ccdc136b cdk5r1b chd5 clstn1 cntn1b cplx2a crhb diras1a
dkk3a dmxl2 elavl4 elovl4b fez1 fgf10a fgf10b fscn2b gabrb2a gfi1aa gja1b glra1 gnb5b kcng4b kidins220b kif1b kif3a kif5aa LOC100149700 lurap1 map1b mapk8ip3 maptb mlc1 mstna
mtbl ndrg4 nsfa olfm1a opn4.1 otol1a pcdh15a pcsk5a pth2 rac3b s100b scn8aa slc17a7a slc1a2b slc4a4a slc6a5 snap25a sptan1 stmn4 synj1 tcf7l2 thrb zbtb4 zic1
